# protein tyrosine phosphatase activity (GO:0004725)

Organism: Homo sapiens
Source: miEAA, GO Annotations indirect mature

microRNAs (1141):
hsa-miR-659-3p, hsa-miR-363-5p, hsa-miR-5580-3p, hsa-miR-3612, hsa-miR-92a-1-5p, hsa-miR-3688-5p, hsa-miR-6795-5p, hsa-miR-4489, hsa-miR-520d-3p, hsa-miR-340-5p, hsa-miR-3157-5p, hsa-miR-6860, hsa-miR-8084, hsa-miR-4516, hsa-miR-16-5p, hsa-miR-888-3p, hsa-miR-4723-5p, hsa-miR-4421, hsa-miR-5187-5p, hsa-miR-4755-5p, hsa-miR-6763-5p, hsa-miR-6736-5p, hsa-miR-320a-3p, hsa-miR-6129, hsa-miR-328-5p,
hsa-miR-524-5p, hsa-miR-8081, hsa-miR-887-5p, hsa-miR-34a-3p, hsa-miR-4471, hsa-miR-4733-3p, hsa-miR-597-3p, hsa-miR-302d-5p, hsa-miR-6760-5p, hsa-miR-518c-3p, hsa-miR-1277-3p, hsa-miR-4525, hsa-miR-6788-5p, hsa-miR-590-5p, hsa-miR-4764-5p, hsa-miR-2054, hsa-miR-3133, hsa-miR-4524a-3p, hsa-miR-4437, hsa-miR-185-3p, hsa-miR-2681-5p, hsa-miR-7156-3p, hsa-miR-548a-5p, hsa-miR-3688-3p, hsa-miR-8073,
hsa-miR-188-5p, hsa-miR-4284, hsa-miR-6745, hsa-miR-494-5p, hsa-miR-6728-5p, hsa-miR-548au-5p, hsa-miR-4252, hsa-miR-3193, hsa-miR-6807-5p, hsa-miR-7856-5p, hsa-miR-4690-5p, hsa-miR-512-3p, hsa-miR-1262, hsa-miR-4497, hsa-miR-144-3p, hsa-miR-5007-5p, hsa-miR-548aj-3p, hsa-miR-432-5p, hsa-miR-642b-3p, hsa-miR-671-5p, hsa-miR-6512-3p, hsa-miR-525-5p, hsa-miR-302a-3p, hsa-miR-30c-1-3p, hsa-miR-126-3p,
hsa-miR-378a-5p, hsa-miR-32-5p, hsa-miR-1275, hsa-miR-3919, hsa-miR-27b-5p, hsa-miR-3675-5p, hsa-miR-3609, hsa-miR-4537, hsa-miR-889-3p, hsa-miR-92b-3p, hsa-miR-454-3p, hsa-miR-3934-5p, hsa-miR-3121-5p, hsa-miR-6089, hsa-miR-3192-3p, hsa-miR-3912-5p, hsa-miR-299-3p, hsa-miR-4710, hsa-miR-1207-5p, hsa-miR-6871-3p, hsa-miR-548ac, hsa-miR-7-2-3p, hsa-miR-7851-3p, hsa-miR-133b, hsa-miR-30c-5p,
hsa-miR-100-5p, hsa-miR-6127, hsa-miR-6511a-5p, hsa-miR-6804-5p, hsa-miR-5589-5p, hsa-miR-585-3p, hsa-miR-5699-3p, hsa-miR-4780, hsa-miR-499b-5p, hsa-miR-4441, hsa-miR-216b-3p, hsa-miR-548am-3p, hsa-miR-4288, hsa-miR-328-3p, hsa-miR-6796-3p, hsa-miR-93-3p, hsa-miR-3132, hsa-miR-33a-3p, hsa-miR-15b-5p, hsa-miR-612, hsa-miR-3120-3p, hsa-miR-4766-3p, hsa-miR-548av-3p, hsa-miR-4634, hsa-miR-6079,
hsa-miR-767-5p, hsa-miR-1304-3p, hsa-miR-1468-3p, hsa-let-7g-5p, hsa-miR-3192-5p, hsa-miR-103a-2-5p, hsa-miR-5006-5p, hsa-miR-449a, hsa-miR-195-5p, hsa-miR-3617-3p, hsa-miR-650, hsa-miR-6722-3p, hsa-miR-367-3p, hsa-miR-7110-5p, hsa-miR-5590-3p, hsa-miR-4639-3p, hsa-miR-379-5p, hsa-miR-920, hsa-miR-10b-5p, hsa-miR-34c-5p, hsa-miR-4309, hsa-miR-302b-3p, hsa-miR-1231, hsa-miR-2110, hsa-miR-491-3p,
hsa-miR-16-1-3p, hsa-miR-3167, hsa-miR-4670-3p, hsa-miR-4283, hsa-miR-214-3p, hsa-miR-361-3p, hsa-miR-511-3p, hsa-miR-100-3p, hsa-miR-3672, hsa-miR-3135b, hsa-miR-8087, hsa-miR-32-3p, hsa-miR-5010-5p, hsa-miR-6882-5p, hsa-miR-181d-5p, hsa-miR-6134, hsa-miR-5088-5p, hsa-miR-4434, hsa-miR-4640-5p, hsa-miR-4695-3p, hsa-miR-8061, hsa-miR-6721-5p, hsa-miR-4484, hsa-miR-6748-3p, hsa-miR-548h-5p,
hsa-miR-3973, hsa-miR-3689a-3p, hsa-miR-4763-3p, hsa-miR-3150a-3p, hsa-miR-5683, hsa-miR-18a-5p, hsa-miR-670-3p, hsa-miR-4322, hsa-miR-548aj-5p, hsa-miR-6733-5p, hsa-miR-200a-3p, hsa-miR-363-3p, hsa-miR-224-3p, hsa-miR-3127-3p, hsa-miR-126-5p, hsa-miR-26a-1-3p, hsa-miR-6799-5p, hsa-miR-218-1-3p, hsa-miR-548as-3p, hsa-miR-641, hsa-miR-548aq-5p, hsa-miR-4514, hsa-miR-410-3p, hsa-miR-153-3p, hsa-miR-6750-5p,
hsa-miR-1303, hsa-miR-6875-3p, hsa-miR-2276-5p, hsa-miR-6756-5p, hsa-miR-890, hsa-miR-484, hsa-miR-522-5p, hsa-miR-4644, hsa-miR-30b-3p, hsa-miR-6842-5p, hsa-miR-489-3p, hsa-miR-4662a-5p, hsa-miR-6872-3p, hsa-miR-548i, hsa-miR-132-3p, hsa-miR-142-5p, hsa-miR-483-5p, hsa-miR-1264, hsa-miR-874-3p, hsa-miR-125a-5p, hsa-miR-548g-5p, hsa-miR-4530, hsa-miR-96-5p, hsa-miR-29a-3p, hsa-miR-548l,
hsa-miR-599, hsa-miR-17-5p, hsa-miR-1268b, hsa-miR-3175, hsa-miR-5582-5p, hsa-miR-6727-3p, hsa-miR-4678, hsa-miR-195-3p, hsa-miR-4422, hsa-miR-548y, hsa-miR-6870-5p, hsa-miR-185-5p, hsa-miR-203b-3p, hsa-miR-1285-5p, hsa-miR-6736-3p, hsa-miR-4319, hsa-miR-770-5p, hsa-miR-3163, hsa-miR-5692a, hsa-miR-877-3p, hsa-miR-218-5p, hsa-miR-1305, hsa-miR-4789-5p, hsa-let-7a-3p, hsa-miR-3183,
hsa-miR-424-5p, hsa-miR-1236-3p, hsa-miR-652-5p, hsa-miR-6892-3p, hsa-miR-6870-3p, hsa-miR-568, hsa-miR-1324, hsa-miR-760, hsa-let-7i-5p, hsa-miR-593-5p, hsa-miR-302f, hsa-miR-4255, hsa-miR-877-5p, hsa-miR-6501-3p, hsa-miR-646, hsa-miR-1257, hsa-miR-5690, hsa-miR-548g-3p, hsa-miR-6768-5p, hsa-miR-6885-5p, hsa-miR-520a-5p, hsa-miR-381-3p, hsa-miR-520e-3p, hsa-miR-196a-3p, hsa-miR-7109-5p,
hsa-miR-3928-3p, hsa-miR-4784, hsa-miR-4698, hsa-miR-1915-3p, hsa-miR-365a-3p, hsa-miR-26a-2-3p, hsa-miR-6836-5p, hsa-miR-6130, hsa-miR-575, hsa-miR-4731-5p, hsa-miR-6852-3p, hsa-miR-148a-3p, hsa-miR-1206, hsa-miR-605-5p, hsa-miR-149-3p, hsa-miR-202-3p, hsa-miR-548x-5p, hsa-miR-539-3p, hsa-miR-500a-5p, hsa-miR-548ar-5p, hsa-miR-4270, hsa-miR-4707-3p, hsa-miR-3658, hsa-miR-1252-5p, hsa-miR-519a-5p,
hsa-miR-4510, hsa-miR-486-5p, hsa-miR-1293, hsa-miR-4265, hsa-miR-155-5p, hsa-miR-4773, hsa-miR-4645-5p, hsa-miR-4776-3p, hsa-miR-22-3p, hsa-miR-548w, hsa-miR-3972, hsa-miR-210-3p, hsa-miR-7850-5p, hsa-miR-4662a-3p, hsa-miR-5584-3p, hsa-miR-6805-3p, hsa-miR-431-5p, hsa-miR-4726-5p, hsa-miR-548d-3p, hsa-miR-1229-3p, hsa-miR-6792-5p, hsa-miR-4769-5p, hsa-miR-1294, hsa-miR-518d-5p, hsa-miR-6895-5p,
hsa-miR-487a-3p, hsa-miR-6792-3p, hsa-miR-3916, hsa-miR-6856-5p, hsa-miR-4668-3p, hsa-miR-3667-3p, hsa-miR-6814-5p, hsa-miR-145-5p, hsa-miR-580-3p, hsa-miR-3120-5p, hsa-miR-7151-3p, hsa-miR-6878-5p, hsa-miR-3115, hsa-miR-630, hsa-miR-182-3p, hsa-miR-520a-3p, hsa-miR-548k, hsa-miR-4664-3p, hsa-miR-7977, hsa-miR-592, hsa-miR-5584-5p, hsa-miR-4722-5p, hsa-miR-18a-3p, hsa-miR-548ab, hsa-miR-4775,
hsa-miR-520h, hsa-miR-513c-3p, hsa-miR-3650, hsa-miR-548f-5p, hsa-miR-425-3p, hsa-miR-744-3p, hsa-miR-3157-3p, hsa-miR-140-3p, hsa-miR-4787-5p, hsa-miR-20a-3p, hsa-miR-4730, hsa-miR-3605-5p, hsa-miR-6766-5p, hsa-miR-6891-5p, hsa-miR-519d-3p, hsa-miR-1321, hsa-miR-3651, hsa-miR-1910-5p, hsa-miR-519a-3p, hsa-miR-4430, hsa-miR-519c-3p, hsa-miR-21-3p, hsa-miR-3689b-3p, hsa-miR-6510-5p, hsa-miR-5186,
hsa-miR-7854-3p, hsa-miR-27b-3p, hsa-miR-1205, hsa-miR-3617-5p, hsa-miR-6819-3p, hsa-miR-6770-5p, hsa-miR-3150b-3p, hsa-miR-4272, hsa-miR-627-3p, hsa-miR-6810-3p, hsa-miR-5698, hsa-miR-497-5p, hsa-miR-6847-3p, hsa-miR-30e-5p, hsa-miR-2116-3p, hsa-miR-373-3p, hsa-miR-10a-5p, hsa-miR-1-3p, hsa-miR-1276, hsa-miR-562, hsa-miR-640, hsa-miR-4733-5p, hsa-miR-26a-5p, hsa-miR-4692, hsa-miR-624-3p,
hsa-miR-183-5p, hsa-miR-548as-5p, hsa-miR-1539, hsa-let-7e-5p, hsa-miR-4645-3p, hsa-miR-519c-5p, hsa-miR-1268a, hsa-miR-7113-3p, hsa-miR-4423-5p, hsa-miR-1185-2-3p, hsa-miR-548ap-3p, hsa-miR-7106-5p, hsa-miR-6893-5p, hsa-miR-5591-5p, hsa-miR-302c-3p, hsa-miR-4657, hsa-miR-6869-5p, hsa-miR-769-5p, hsa-miR-6741-3p, hsa-miR-1296-3p, hsa-miR-4472, hsa-miR-4768-3p, hsa-miR-619-3p, hsa-miR-539-5p, hsa-miR-651-3p,
hsa-miR-4476, hsa-miR-181a-5p, hsa-miR-943, hsa-miR-449b-3p, hsa-miR-670-5p, hsa-miR-4638-5p, hsa-miR-664a-3p, hsa-miR-301a-3p, hsa-miR-6500-5p, hsa-miR-130a-3p, hsa-miR-302a-5p, hsa-miR-615-3p, hsa-miR-15b-3p, hsa-miR-593-3p, hsa-miR-99a-3p, hsa-miR-6769b-3p, hsa-miR-3121-3p, hsa-miR-301b-3p, hsa-miR-153-5p, hsa-miR-6512-5p, hsa-miR-92a-3p, hsa-miR-520c-3p, hsa-miR-3144-3p, hsa-miR-29b-3p, hsa-miR-1285-3p,
hsa-miR-2114-5p, hsa-miR-4671-3p, hsa-miR-3139, hsa-miR-608, hsa-miR-6516-3p, hsa-miR-548h-3p, hsa-miR-567, hsa-miR-520g-3p, hsa-miR-4723-3p, hsa-miR-4504, hsa-miR-6769b-5p, hsa-miR-526b-5p, hsa-miR-6803-3p, hsa-miR-492, hsa-miR-6090, hsa-miR-4777-5p, hsa-miR-3611, hsa-miR-3666, hsa-miR-1250-3p, hsa-miR-215-5p, hsa-miR-873-5p, hsa-miR-6818-3p, hsa-miR-429, hsa-miR-6086, hsa-miR-548o-5p,
hsa-miR-6752-3p, hsa-miR-543, hsa-miR-30b-5p, hsa-miR-6868-3p, hsa-miR-6506-5p, hsa-miR-4708-5p, hsa-miR-3149, hsa-miR-190b-5p, hsa-miR-6768-3p, hsa-miR-338-5p, hsa-miR-23a-3p, hsa-miR-940, hsa-miR-331-3p, hsa-miR-548bb-5p, hsa-miR-548n, hsa-miR-6131, hsa-miR-4269, hsa-miR-8085, hsa-miR-939-3p, hsa-miR-519b-3p, hsa-miR-6504-3p, hsa-miR-5002-5p, hsa-miR-218-2-3p, hsa-miR-8054, hsa-miR-655-3p,
hsa-miR-4648, hsa-miR-224-5p, hsa-miR-4313, hsa-miR-3929, hsa-miR-6855-3p, hsa-miR-548ae-3p, hsa-miR-15a-5p, hsa-miR-6883-5p, hsa-miR-634, hsa-miR-6812-3p, hsa-miR-4654, hsa-miR-19b-3p, hsa-miR-548az-5p, hsa-miR-4694-3p, hsa-miR-1225-3p, hsa-miR-361-5p, hsa-miR-548c-3p, hsa-miR-211-5p, hsa-miR-6821-3p, hsa-miR-548c-5p, hsa-miR-6885-3p, hsa-miR-30a-5p, hsa-miR-6515-5p, hsa-miR-192-5p, hsa-miR-302e,
hsa-miR-4709-5p, hsa-miR-4666a-5p, hsa-miR-4264, hsa-let-7c-5p, hsa-miR-197-3p, hsa-let-7a-5p, hsa-miR-106a-3p, hsa-miR-4324, hsa-miR-5703, hsa-miR-5006-3p, hsa-miR-3944-5p, hsa-miR-548ak, hsa-miR-548au-3p, hsa-miR-6088, hsa-miR-20b-5p, hsa-miR-505-3p, hsa-miR-302b-5p, hsa-miR-27a-3p, hsa-miR-4266, hsa-miR-4651, hsa-miR-548z, hsa-miR-4310, hsa-miR-891a-3p, hsa-miR-4762-5p, hsa-miR-548ah-5p,
hsa-miR-922, hsa-miR-29a-5p, hsa-miR-148b-3p, hsa-miR-548aw, hsa-miR-4282, hsa-miR-6862-3p, hsa-miR-200c-3p, hsa-miR-6793-3p, hsa-miR-7158-3p, hsa-miR-376a-2-5p, hsa-miR-186-3p, hsa-miR-23c, hsa-miR-3074-5p, hsa-miR-1287-5p, hsa-miR-4483, hsa-miR-25-3p, hsa-miR-6499-3p, hsa-miR-584-5p, hsa-miR-559, hsa-miR-4742-3p, hsa-miR-6871-5p, hsa-miR-4443, hsa-miR-181c-5p, hsa-miR-4772-3p, hsa-miR-382-5p,
hsa-miR-3161, hsa-miR-3143, hsa-miR-648, hsa-miR-4666a-3p, hsa-miR-4676-5p, hsa-miR-497-3p, hsa-miR-4455, hsa-miR-4464, hsa-miR-193a-3p, hsa-miR-222-3p, hsa-miR-4503, hsa-miR-129-5p, hsa-miR-6839-3p, hsa-miR-485-5p, hsa-miR-2115-5p, hsa-miR-3116, hsa-miR-766-5p, hsa-miR-7152-5p, hsa-miR-6732-3p, hsa-miR-4668-5p, hsa-miR-106a-5p, hsa-miR-6824-5p, hsa-miR-658, hsa-miR-4524b-5p, hsa-miR-668-5p,
hsa-miR-6780a-5p, hsa-miR-139-5p, hsa-miR-3977, hsa-miR-296-3p, hsa-miR-6801-3p, hsa-miR-6790-3p, hsa-miR-151a-3p, hsa-miR-6895-3p, hsa-miR-4665-5p, hsa-miR-4295, hsa-miR-339-5p, hsa-miR-5680, hsa-miR-548t-3p, hsa-miR-135a-5p, hsa-miR-146a-5p, hsa-miR-6827-5p, hsa-miR-4301, hsa-miR-3184-3p, hsa-miR-3677-5p, hsa-miR-130a-5p, hsa-miR-6851-5p, hsa-miR-25-5p, hsa-miR-455-3p, hsa-miR-4726-3p, hsa-miR-4257,
hsa-miR-553, hsa-miR-93-5p, hsa-miR-6887-5p, hsa-miR-4519, hsa-miR-542-3p, hsa-miR-661, hsa-miR-369-3p, hsa-miR-5697, hsa-miR-423-5p, hsa-miR-504-3p, hsa-miR-624-5p, hsa-miR-6779-5p, hsa-miR-6778-3p, hsa-miR-3156-3p, hsa-miR-6769a-3p, hsa-miR-23b-3p, hsa-miR-5588-3p, hsa-miR-548bb-3p, hsa-miR-6822-5p, hsa-miR-3158-3p, hsa-miR-30d-5p, hsa-miR-3662, hsa-miR-17-3p, hsa-miR-190a-3p, hsa-miR-1233-5p,
hsa-miR-7111-5p, hsa-miR-548aa, hsa-miR-4500, hsa-miR-5693, hsa-miR-7703, hsa-miR-3153, hsa-miR-892c-5p, hsa-miR-3529-3p, hsa-miR-197-5p, hsa-miR-6771-3p, hsa-miR-7-1-3p, hsa-miR-4480, hsa-miR-4722-3p, hsa-miR-4739, hsa-miR-4513, hsa-miR-4305, hsa-let-7f-1-3p, hsa-miR-576-5p, hsa-miR-7849-3p, hsa-miR-3686, hsa-miR-609, hsa-miR-518f-5p, hsa-miR-4505, hsa-miR-4491, hsa-miR-4766-5p,
hsa-miR-642a-5p, hsa-miR-4659b-3p, hsa-miR-19a-3p, hsa-miR-1253, hsa-let-7c-3p, hsa-miR-4728-5p, hsa-miR-221-5p, hsa-miR-421, hsa-miR-466, hsa-miR-5579-3p, hsa-miR-6791-3p, hsa-miR-2355-5p, hsa-miR-130b-5p, hsa-miR-642a-3p, hsa-miR-490-3p, hsa-miR-6887-3p, hsa-miR-548b-5p, hsa-miR-6894-5p, hsa-miR-7161-5p, hsa-miR-6794-3p, hsa-miR-4680-5p, hsa-miR-99b-3p, hsa-miR-324-3p, hsa-miR-510-5p, hsa-miR-200a-5p,
hsa-miR-7702, hsa-miR-6809-3p, hsa-miR-6780b-3p, hsa-miR-6802-3p, hsa-miR-6747-3p, hsa-miR-372-3p, hsa-miR-367-5p, hsa-miR-6859-5p, hsa-miR-3689d, hsa-let-7b-3p, hsa-miR-24-3p, hsa-miR-411-5p, hsa-miR-3907, hsa-miR-4524a-5p, hsa-miR-4433a-3p, hsa-miR-6133, hsa-miR-5088-3p, hsa-miR-1306-5p, hsa-miR-4280, hsa-miR-4439, hsa-miR-182-5p, hsa-miR-6838-5p, hsa-miR-216a-5p, hsa-miR-4753-3p, hsa-miR-6864-3p,
hsa-miR-4307, hsa-miR-3152-3p, hsa-miR-548am-5p, hsa-miR-342-3p, hsa-miR-4797-5p, hsa-miR-627-5p, hsa-miR-342-5p, hsa-miR-300, hsa-miR-142-3p, hsa-miR-16-2-3p, hsa-miR-4277, hsa-miR-377-5p, hsa-miR-2278, hsa-miR-3201, hsa-miR-5691, hsa-miR-586, hsa-miR-6874-5p, hsa-miR-223-5p, hsa-miR-4438, hsa-miR-758-5p, hsa-miR-7845-5p, hsa-miR-149-5p, hsa-miR-186-5p, hsa-miR-4287, hsa-miR-335-5p,
hsa-miR-452-3p, hsa-miR-6888-3p, hsa-miR-4275, hsa-miR-1224-3p, hsa-miR-503-5p, hsa-miR-1229-5p, hsa-miR-98-3p, hsa-miR-6752-5p, hsa-miR-6077, hsa-miR-4517, hsa-miR-96-3p, hsa-miR-515-3p, hsa-miR-4691-3p, hsa-miR-143-5p, hsa-miR-138-5p, hsa-miR-4789-3p, hsa-miR-520c-5p, hsa-miR-6832-3p, hsa-miR-302c-5p, hsa-miR-302d-3p, hsa-miR-409-3p, hsa-miR-4793-3p, hsa-miR-200c-5p, hsa-miR-6808-5p, hsa-miR-6734-3p,
hsa-miR-5582-3p, hsa-miR-20a-5p, hsa-miR-2467-3p, hsa-miR-924, hsa-miR-4643, hsa-miR-143-3p, hsa-miR-6730-3p, hsa-miR-493-5p, hsa-let-7f-2-3p, hsa-miR-3125, hsa-miR-4701-3p, hsa-miR-1202, hsa-miR-4756-5p, hsa-miR-4458, hsa-miR-4323, hsa-miR-744-5p, hsa-miR-545-3p, hsa-miR-1199-3p, hsa-miR-4796-3p, hsa-miR-141-3p, hsa-miR-221-3p, hsa-miR-9500, hsa-miR-148b-5p, hsa-miR-6740-3p, hsa-miR-4762-3p,
hsa-miR-3187-5p, hsa-miR-3138, hsa-miR-1238-3p, hsa-miR-607, hsa-miR-107, hsa-miR-1185-1-3p, hsa-miR-7157-5p, hsa-miR-889-5p, hsa-miR-1909-3p, hsa-miR-3941, hsa-miR-122-5p, hsa-miR-192-3p, hsa-miR-548u, hsa-miR-5581-5p, hsa-miR-1279, hsa-miR-708-5p, hsa-miR-8485, hsa-miR-4672, hsa-miR-6873-5p, hsa-miR-6513-3p, hsa-miR-329-3p, hsa-miR-629-5p, hsa-miR-6516-5p, hsa-miR-450b-5p, hsa-let-7d-5p,
hsa-miR-548q, hsa-miR-1292-3p, hsa-miR-718, hsa-let-7f-5p, hsa-miR-632, hsa-miR-944, hsa-miR-766-3p, hsa-miR-6833-5p, hsa-miR-519b-5p, hsa-miR-4748, hsa-miR-597-5p, hsa-miR-6797-5p, hsa-miR-3136-5p, hsa-miR-4770, hsa-miR-8076, hsa-miR-3194-5p, hsa-miR-3680-3p, hsa-miR-6783-5p, hsa-miR-6748-5p, hsa-miR-6729-3p, hsa-miR-130b-3p, hsa-miR-6847-5p, hsa-miR-4258, hsa-miR-4803, hsa-miR-500b-3p,
hsa-miR-4699-5p, hsa-miR-6866-3p, hsa-miR-7844-5p, hsa-miR-190a-5p, hsa-miR-3664-5p, hsa-miR-6769a-5p, hsa-miR-8064, hsa-miR-1260b, hsa-miR-1827, hsa-miR-6739-5p, hsa-miR-5583-3p, hsa-miR-548ap-5p, hsa-miR-6741-5p, hsa-miR-4478, hsa-miR-423-3p, hsa-miR-3128, hsa-miR-548ax, hsa-miR-548aq-3p, hsa-miR-625-5p, hsa-miR-6715b-5p, hsa-miR-6507-3p, hsa-miR-1307-3p, hsa-miR-21-5p, hsa-miR-513c-5p, hsa-miR-6764-5p,
hsa-miR-5011-5p, hsa-miR-595, hsa-miR-557, hsa-miR-6756-3p, hsa-miR-4494, hsa-miR-1227-3p, hsa-miR-3151-5p, hsa-miR-3925-5p, hsa-miR-548an, hsa-miR-3190-3p, hsa-miR-27a-5p, hsa-miR-1292-5p, hsa-miR-5189-5p, hsa-miR-152-5p, hsa-miR-425-5p, hsa-miR-4450, hsa-miR-6874-3p, hsa-miR-548j-5p, hsa-miR-6854-3p, hsa-miR-5189-3p, hsa-miR-6856-3p, hsa-miR-6826-5p, hsa-miR-6758-5p, hsa-miR-370-5p, hsa-miR-4660,
hsa-let-7g-3p, hsa-miR-548t-5p, hsa-miR-6720-5p, hsa-miR-3173-3p, hsa-miR-450a-2-3p, hsa-miR-936, hsa-miR-4639-5p, hsa-miR-520b-3p, hsa-miR-3924, hsa-miR-375-3p, hsa-miR-764, hsa-miR-374b-3p, hsa-miR-5787, hsa-miR-6848-3p, hsa-miR-6867-3p, hsa-miR-205-5p, hsa-miR-5197-3p, hsa-miR-486-3p, hsa-miR-101-5p, hsa-miR-638, hsa-miR-4659a-3p, hsa-miR-6731-5p, hsa-miR-18b-5p, hsa-miR-3198, hsa-miR-150-5p,
hsa-miR-935, hsa-miR-4636, hsa-miR-6843-3p, hsa-miR-582-3p, hsa-miR-584-3p, hsa-miR-101-3p, hsa-miR-4507, hsa-miR-8055, hsa-miR-4685-3p, hsa-miR-6501-5p, hsa-miR-200b-3p, hsa-miR-548e-5p, hsa-miR-181b-5p, hsa-miR-7705, hsa-miR-548ae-5p, hsa-miR-522-3p, hsa-miR-6825-5p, hsa-miR-6858-3p, hsa-miR-3646, hsa-miR-4633-3p, hsa-miR-6815-5p, hsa-miR-548x-3p, hsa-miR-6884-3p, hsa-miR-1976, hsa-miR-1180-3p,
hsa-miR-3663-5p, hsa-miR-5089-5p, hsa-miR-7106-3p, hsa-miR-4731-3p, hsa-miR-3714, hsa-miR-4673, hsa-miR-1200, hsa-miR-6865-5p, hsa-miR-5195-3p, hsa-miR-526b-3p, hsa-miR-6778-5p, hsa-miR-29c-3p, hsa-miR-105-5p, hsa-miR-548av-5p, hsa-miR-4428, hsa-miR-451b, hsa-miR-5682, hsa-miR-3606-3p, hsa-miR-4495, hsa-miR-125b-5p, hsa-miR-1273h-5p, hsa-miR-4290, hsa-miR-4691-5p, hsa-miR-4649-3p, hsa-miR-371a-5p,
hsa-miR-4712-5p, hsa-miR-526a-5p, hsa-miR-623, hsa-miR-6832-5p, hsa-miR-3194-3p, hsa-miR-6785-5p, hsa-miR-298, hsa-miR-6857-5p, hsa-miR-2392, hsa-miR-494-3p, hsa-miR-3148, hsa-miR-4297, hsa-miR-6880-5p, hsa-miR-4735-3p, hsa-miR-1914-5p, hsa-miR-548d-5p, hsa-miR-520d-5p, hsa-miR-1283, hsa-miR-4760-5p, hsa-miR-4447, hsa-miR-633, hsa-miR-204-5p, hsa-miR-3689c, hsa-miR-6890-3p, hsa-miR-4656,
hsa-miR-6867-5p, hsa-miR-4306, hsa-miR-6074, hsa-miR-4469, hsa-miR-4279, hsa-miR-4801, hsa-miR-544b, hsa-miR-6828-5p, hsa-let-7a-2-3p, hsa-miR-585-5p, hsa-miR-1182, hsa-miR-106b-3p, hsa-miR-297, hsa-miR-6746-5p, hsa-miR-574-5p, hsa-miR-548ay-5p, hsa-miR-619-5p, hsa-miR-7-5p, hsa-miR-2276-3p, hsa-miR-6132, hsa-miR-513a-3p, hsa-miR-92a-2-5p, hsa-miR-31-5p, hsa-miR-222-5p, hsa-miR-3188,
hsa-miR-512-5p, hsa-miR-7847-3p, hsa-miR-6866-5p, hsa-miR-7160-5p, hsa-miR-205-3p, hsa-miR-6842-3p, hsa-miR-1277-5p, hsa-miR-99a-5p, hsa-miR-6726-5p, hsa-miR-6738-5p, hsa-miR-4635, hsa-miR-345-3p, hsa-miR-362-3p, hsa-miR-106b-5p, hsa-miR-26b-5p, hsa-miR-6749-3p, hsa-miR-4795-5p, hsa-miR-4468, hsa-miR-4684-5p, hsa-miR-6744-5p, hsa-miR-6827-3p, hsa-miR-603, hsa-miR-4296, hsa-miR-548j-3p, hsa-miR-4655-3p,
hsa-miR-301a-5p, hsa-miR-4732-3p, hsa-miR-203a-3p, hsa-miR-1178-3p, hsa-miR-217-5p, hsa-miR-95-5p, hsa-miR-942-5p, hsa-miR-4791, hsa-miR-8059, hsa-miR-122b-5p, hsa-miR-665, hsa-miR-523-5p, hsa-miR-4293, hsa-miR-6829-3p, hsa-miR-1281, hsa-miR-3065-3p, hsa-miR-455-5p, hsa-miR-4677-3p, hsa-miR-9-5p, hsa-miR-1249-5p, hsa-miR-507, hsa-miR-6754-5p, hsa-miR-22-5p, hsa-miR-1267, hsa-miR-606,
hsa-miR-219b-3p, hsa-miR-4300, hsa-miR-377-3p, hsa-miR-128-3p, hsa-miR-1913, hsa-miR-765, hsa-miR-4328, hsa-miR-193b-3p, hsa-miR-374c-5p, hsa-miR-548ah-3p, hsa-miR-6876-5p, hsa-miR-514b-5p, hsa-miR-5192, hsa-miR-376a-5p, hsa-miR-194-3p, hsa-miR-4653-3p, hsa-miR-1910-3p, hsa-miR-518e-5p, hsa-miR-34a-5p, hsa-miR-6884-5p, hsa-miR-98-5p, hsa-miR-4638-3p, hsa-miR-4311, hsa-miR-155-3p, hsa-let-7b-5p,
hsa-miR-4533, hsa-miR-4755-3p, hsa-miR-30c-2-3p, hsa-miR-4695-5p, hsa-miR-6810-5p, hsa-miR-7853-5p, hsa-miR-449b-5p, hsa-miR-6857-3p, hsa-miR-103a-3p, hsa-miR-876-5p, hsa-miR-4742-5p, hsa-miR-4705, hsa-miR-5194, hsa-miR-4679, hsa-miR-1914-3p, hsa-miR-3909, hsa-miR-3664-3p, hsa-miR-548ad-5p, hsa-miR-340-3p, hsa-miR-28-5p, hsa-miR-6772-5p, hsa-miR-6890-5p, hsa-miR-124-3p, hsa-miR-4738-3p, hsa-miR-583,
hsa-miR-3940-5p, hsa-miR-152-3p, hsa-miR-3943, hsa-miR-324-5p, hsa-miR-3671, hsa-miR-194-5p, hsa-miR-6068, hsa-miR-125a-3p, hsa-miR-1247-3p, hsa-miR-3652, hsa-miR-4524b-3p, hsa-miR-6784-3p, hsa-miR-6849-3p, hsa-miR-374a-3p, hsa-miR-4486, hsa-miR-211-3p
